microRNA set: SNRNP70
Species: Homo sapiens
Database: miEAA, NPInter mature

microRNAs (113):
- hsa-miR-7-2-3p
- hsa-miR-1306-3p
- hsa-miR-34c-5p
- hsa-miR-4319
- hsa-miR-96-3p
- hsa-miR-5688
- hsa-miR-449a
- hsa-miR-320b
- hsa-miR-346
- hsa-miR-296-3p
- hsa-miR-10a-3p
- hsa-miR-668-3p
- hsa-miR-877-3p
- hsa-miR-449b-3p
- hsa-miR-339-5p
- hsa-miR-103a-2-5p
- hsa-miR-378d
- hsa-miR-423-5p
- hsa-miR-21-3p
- hsa-miR-744-3p
- hsa-miR-216a-3p
- hsa-miR-31-5p
- hsa-miR-133b
- hsa-miR-134-5p
- hsa-miR-34a-3p
- hsa-miR-199b-5p
- hsa-miR-10b-3p
- hsa-miR-422a
- hsa-miR-6884-5p
- hsa-miR-924
- hsa-miR-490-3p
- hsa-miR-378f
- hsa-miR-188-3p
- hsa-miR-378c
- hsa-miR-125b-1-3p
- hsa-miR-874-3p
- hsa-miR-320c
- hsa-miR-186-3p
- hsa-miR-144-3p
- hsa-miR-371a-3p
- hsa-miR-4289
- hsa-miR-330-3p
- hsa-miR-29b-2-5p
- hsa-miR-6866-3p
- hsa-miR-185-3p
- hsa-miR-29a-5p
- hsa-miR-424-5p
- hsa-miR-326
- hsa-miR-493-5p
- hsa-miR-3129-5p
- hsa-miR-139-3p
- hsa-miR-590-3p
- hsa-miR-1249-3p
- hsa-miR-4305
- hsa-miR-338-3p
- hsa-miR-495-3p
- hsa-miR-3184-3p
- hsa-miR-129-5p
- hsa-miR-195-3p
- hsa-miR-193b-3p
- hsa-miR-760
- hsa-miR-136-3p
- hsa-miR-502-5p
- hsa-miR-378b
- hsa-miR-324-3p
- hsa-miR-486-3p
- hsa-miR-149-3p
- hsa-miR-212-5p
- hsa-miR-769-3p
- hsa-miR-187-3p
- hsa-miR-1224-3p
- hsa-miR-105-3p
- hsa-miR-378i
- hsa-miR-4429
- hsa-miR-151a-3p
- hsa-miR-125b-5p
- hsa-miR-3118
- hsa-miR-485-3p
- hsa-miR-199a-5p
- hsa-miR-16-1-3p
- hsa-miR-378a-5p
- hsa-miR-3681-3p
- hsa-miR-320d
- hsa-miR-4782-5p
- hsa-miR-6893-3p
- hsa-miR-665
- hsa-miR-1263
- hsa-miR-425-5p
- hsa-miR-1197
- hsa-miR-4644
- hsa-miR-670-5p
- hsa-miR-219a-5p
- hsa-miR-1251-5p
- hsa-miR-548d-3p
- hsa-miR-4306
- hsa-miR-378e
- hsa-miR-503-3p
- hsa-miR-15b-5p
- hsa-miR-450b-3p
- hsa-miR-370-3p
- hsa-miR-615-3p
- hsa-miR-378h
- hsa-miR-214-5p
- hsa-miR-204-3p
- hsa-miR-148a-3p
- hsa-miR-501-3p
- hsa-miR-221-3p
- hsa-miR-125a-3p
- hsa-miR-532-3p
- hsa-miR-517-5p
- hsa-miR-331-3p
- hsa-miR-497-3p
- hsa-miR-491-3p
